bipolar disorder; depression
Homo sapiens, Harmonizome dataset GAD Gene-Disease Associations

disease cluster belonging to disease group psych (Genetic Association Database)

Set type: disease
Association: gene-disease associations curated from genetic association studies
Measurement: genetic association by data aggregation from genome-wide association and other genetic association studies

Genes (7):
GNB3, DRD2, SLC6A4, TPH1, MAOA, ACE, DRD4
